# TOFISOPAM

Organism: Homo sapiens
Source: Probes & Drugs

Targets (8):
- CHRM1 (cholinergic receptor muscarinic 1): cellular pActivity 4.6
- KMT2A (lysine methyltransferase 2A): biochemical pActivity 4.5
- MEN1 (menin 1): biochemical pActivity 4.5
- PDE10A (phosphodiesterase 10A): inhibitor
- PDE2A (phosphodiesterase 2A): inhibitor
- PDE3A (phosphodiesterase 3A): inhibitor; biochemical pActivity 5.18
- PDE4A (phosphodiesterase 4A): inhibitor; biochemical pActivity 6.5
- PDE4D (phosphodiesterase 4D): biochemical pActivity 6.05
